# Lung V2 (HLCA)-ann Finest level-AT1

Organism: Homo sapiens
Source: Enrichr library Azimuth 2023
Set type: marker genes of a cell type
Resource: https://azimuth.hubmapconsortium.org/

Genes (9):
- ADIRF (adipogenesis regulatory factor)
- AGER (advanced glycosylation end-product specific receptor)
- CAV1 (caveolin 1)
- CEACAM6 (CEA cell adhesion molecule 6)
- EMP2 (epithelial membrane protein 2)
- FXYD3 (FXYD domain containing ion transport regulator 3)
- HOPX (HOP homeobox)
- KRT7 (keratin 7)
- TSPAN13 (tetraspanin 13)
